Organism: Drosophila melanogaster
Source: Gene Ontology annotations
Aspect: molecular function
Evidence codes: IEA electronic annotation; IGI genetic interaction

Genes annotated directly (4):
- Dd (Dullard): enables, IGI with Lpin PMID:34313336
- Ptpa: enables, IEA
- CG2104 (uncharacterized protein): enables, IEA
- CG8509 (uncharacterized protein): enables, IEA

Further genes annotated to more specific terms (6):
- CG32568 (uncharacterized protein)
- CG9578 (uncharacterized protein)
- Cnep1r1
- flfl (falafel)
- wdb (widerborst)
- wrd (well-rounded)

GO term: phosphatase activator activity
Binds to and increases the activity of a phosphatase.
Identifier: GO:0019211
Parent terms: is a enzyme activator activity; is a phosphatase regulator activity
Child terms with annotated genes: protein phosphatase activator activity (9)
